GO term: CD4-positive, alpha-beta T cell lineage commitment
Species: Gallus gallus
Database: Gene Ontology annotations
Description: The process in which an immature T cell becomes committed to becoming a CD4-positive, alpha-beta T cell.
Identifier: GO:0043373
Synonyms: CD4-positive, alpha-beta T lymphocyte lineage commitment; CD4-positive, alpha-beta T-cell lineage commitment; CD4-positive, alpha-beta T-lymphocyte lineage commitment
Parent terms: is a alpha-beta T cell lineage commitment; is a CD4-positive or CD8-positive, alpha-beta T cell lineage commitment; part of CD4-positive, alpha-beta T cell differentiation
Child terms with annotated genes: T-helper cell lineage commitment (3); CD4-positive, CD25-positive, alpha-beta regulatory T cell lineage commitment (1)
Aspect: biological process
Evidence codes: IEA electronic annotation

Genes annotated directly (1):
- TOX (thymocyte selection associated high mobility group box): involved in, IEA

Further genes annotated to more specific terms (3):
MTOR, IRF4, TBX21
